Set: Abnormal Lens Morphology MP:0001303
Species: Mus musculus
Database: Enrichr library MGI Mammalian Phenotype Level 4 2024
Set type: genes associated with a phenotype
Resource: http://www.informatics.jax.org/

Genes (263):
Tmem116, Fabp3, Frem2, Cotl1, Katnal1, Idua, Eif4g2, Arf3, Hmbs, Ptpn20, Fam161a, Mcph1, Aoc1, Arrdc1, Slc44a3, Sarnp, Nsun2, Foxe3, Nectin1, Aspa, Apmap, Abcg8, Ube3b, Hipk2, Oplah,
Galk2, Abi2, Trim13, Pth1r, Uqcrb, Lrp1, Pcgf1, Spryd3, Hsf4, Pla2g10, Uap1, Nfatc3, Nhs, Stk35, Crygc, Tdrd7, Psph, Rab35, Col4a5, Lpo, Cstf3, Cep135, Slitrk6, Ndufs1, Maf,
Slc20a2, Siva1, Brd1, Wars1, Tpm2, Cdkn2a, Csnk1g2, Trpm3, Cant1, Cenpe, Far2, Hnf4a, Aldh2, Cyp7a1, Foxc1, Pitx2, Zbtb4, Bmp2k, Mitf, Gdi2, Gtpbp10, Fbp2, Ndufa8, Nosip, Sgip1,
Pkd1l2, Vsx2, Aif1, Sparc, Ipo11, Traf7, Anapc1, Nup37, Hnrnpc, Rnf157, Igf2, Hip1r, Nub1, Osbpl8, Rbpms2, Herc1, Lim2, Cdca5, Bclaf1, Lss, Agap1, Msx2, Pex7, Bltp1, Ifi27,
Ngdn, Trip13, Ucp1, Cd7, Zbtb24, Dhx15, Col2a1, Cpa2, Myo10, Rabac1, Bcorl1, Bbs7, Prkab1, Abcd1, Mthfs, Rala, Ap4e1, Vps4a, Lama1, Fam216a, Hsd17b1, Angptl1, Ilk, Tbce, Ubash3a,
Cyb561a3, Gja8, Col4a2, Camsap3, Tfap2a, CYP4F11, Fdx1, Cenpo, Ldah, Efna5, Taok1, Dlg1, Tex2, Nt5c3, Pard3b, Col18a1, C7, Bex1, Mip, Aldh1l1, Cth, Sipa1l3, Rax, Raf1, Pdhx,
Smoc1, Sdc2, Thsd7a, Pkig, Cpox, Miga1, Prox1, Neurod2, Crygd, Pnmt, Lgr4, Fyb1, Dpp9, Aspn, Pax6, Nutf2, Cdk5rap3, Lcp2, Arvcf, Septin14, Gmnn, Pank4, Npm3, Cep43, Msh5,
Crybb2, Hmbox1, Dbr1, Bmal1, Sptlc3, Syce1, Ncoa6, Bzw2, Gfpt2, Ggps1, Acadsb, Phkb, Dctn5, Klkb1, Ghr, Mau2, Ppat, Nid1, Sord, Cryaa, Cyba, Hagh, Kif20a, Fam217b, Sgo1,
Cdkal1, Atp5mc2, Pcdh12, Col4a3, Tctn3, MORC2, Etfdh, Dnase1l2, Rcn1, Rnf25, Ivd, Agps, Lsm1, Myo15a, Rad1, Crygs, Slc13a4, Mybphl, Usp42, Mipol1, Cdc14b, Cog3, Otx1, Cryba1, Col4a1,
Ndfip2, Krt80, Ggt1, Ppp1r35, Klhl5, Ehbp1l1, Fgf10, Dsg1a, Frmd5, Alkbh1, Med20, Septin2, Fam162a, Jmjd6, Lonp1, Elovl5, Arid3a, Ppfibp2, Ell2, Gje1, P2rx7, Gja3, Acsl5, Trmt10a, Map3k7,
Apoc4, Ercc2, Slc2a5, Gzf1, Gpsm2, Crygb, Zscan10, Nectin3, Tent5a, Fam135a, Plac8, Dner, Prc1
